PLK1
Homo sapiens, Enrichr library KEA 2015

Set type: substrates of a kinase
Resource: http://amp.pharm.mssm.edu/Enrichr

Genes (77):
TERF1 MDM2 OPTN TP53BP1 CCNT1 WEE1 CDC6 PTEN BRCA2 KIZ CDC23 BUB1B ECT2 BORA YY1 RAP1GAP ERCC6L NUDC PCNT HSF1 FBXO5 ATXN10 SGO1 CHEK2 NPM1
CLIP1 AXIN1 CCNB1 PINX1 ANAPC1 BIRC5 SNCB CENPU NEDD1 IKBKB PLK1 TEX14 PRC1 CTNNB1 NINL RAD51 TPT1 PLEKHG6 ANAPC4 CDC16 BCL2L1 TOPORS MYT1 SNCA RACGAP1
VIM DVL2 MAP9 SUGT1 DCTN1 CEP55 CDC27 RAN CDC25C SRI PTPN1 TRIOBP ROCSNK2A1 PKMYT1 FADD MAD1L1 IRS1 TP73 KIF23 KAT7 GTSE1 CLSPN PIN1 TOP2A CDS1
ESPL1 ANAPC7
